ICHAD syndrome
Rattus norvegicus, Alliance of Genome Resources disease annotations

An immune system disease characterized by onset of immunodysregulation, craniofacial anomalies, hearing impairment, athelia, and developmental delay soon after birth or in early infancy that has material basis in heterozygous gain-of-function mutation in the IKZF2 gene on chromosome 2q34. Affected individuals have recurrent, mainly respiratory, infections and may have autoimmune features.

Identifier: DOID:0070796
Synonyms: ICHAD; immunodysregulation, craniofacial anomalies, hearing impairment, athelia, and developmental delay
Parent terms: is a autosomal dominant disease; is a immune system disease; is a Amastia; is a Hearing Loss; is a Developmental Disabilities; is a Craniofacial Abnormalities
Evidence codes: IEA electronic annotation

Associated genes (1):
- Ikzf2 (IKAROS family zinc finger 2): implicated via orthology, IEA based on IKZF2 (Hsa)
